Organism: Homo sapiens
Source: Harmonizome dataset PFOCR Pathway Figure Associations 2024
Set type: pathway
Association: protein-pathway associations extracted from figures in published literature
Measurement: association by literature curation

Genes (7):
MYH10, VDR, ENPP1, FZD8, SFRP1, WIF1, FGF23

Gene list: PMC11062289__F5
ENPP1 in Blood and Bone: Skeletal and Soft Tissue Diseases Induced by ENPP1 Deficiency (Pathway Figure Optical Character Recognition, )
Study: PMC11062289
Link: https://pfocr.wikipathways.org/figures/PMC11062289__F5.html
